mmu-miR-7091-5p
Mus musculus, DIANA-TarBase v9

Targets supported by HITS-CLIP (3):
- Appbp2 (amyloid beta precursor protein binding protein 2)
- Cbfb (core binding factor beta)
- Epas1 (endothelial PAS domain protein 1)
